Organism: Caenorhabditis elegans
Source: Gene Ontology annotations
Aspect: biological process
Evidence codes: IEA electronic annotation

Genes annotated directly (1):
- metr-1 (putative methionine synthase): involved in, IEA

GO term: L-methionine salvage
Any process that generates L-methionine from derivatives of it, without de novo synthesis.
Identifier: GO:0071267
Parent terms: is a amino acid salvage; is a L-methionine biosynthetic process
